Organism: Caenorhabditis elegans
Source: WormEnrichr library PPI Hubs BioGRID 2018
Set type: interaction partners of the named gene

Genes (10):
- lin-41 (Protein lin-41)
- chc-1 (putative clathrin heavy chain 1)
- top-2 (DNA topoisomerase 2 top-2)
- eif-2Balpha (Translation initiation factor eIF2B subunit alpha)
- gfat-1 (glutamine--fructose-6-phosphate transaminase (isomerizing))
- ran-2 (Ran GTPase-activating protein 2)
- prps-1 (ribose-phosphate diphosphokinase)
- csn-5 (COP9 signalosome complex subunit 5)
- lev-11 (Levamisole resistant protein 11;Tropomyosin;Tropomyosin isoforms a/b/d/f;Tropomyosin isoforms c/e)
- atn-1 (Alpha-actinin, sarcomeric)

Set: K06H7.1
